GO term: GDP-mannose biosynthetic process
Species: Schizosaccharomyces pombe
Database: Gene Ontology annotations
Description: The chemical reactions and pathways resulting in the formation of GDP-mannose, a substance composed of mannose in glycosidic linkage with guanosine diphosphate.
Identifier: GO:0009298
Synonyms: GDP-mannose anabolism; GDP-mannose biosynthesis; GDP-mannose formation; GDP-mannose synthesis
Parent terms: is a nucleotide-sugar biosynthetic process; is a GDP-mannose metabolic process
Aspect: biological process
Evidence codes: IBA biological aspect of ancestor; IC inferred by curator; IEA electronic annotation

Genes annotated directly (4):
- mpg1 (mannose-1-phosphate guanyltransferase Mpg1): involved in, IEA; IBA
- mpg2 (mannose-1-phosphate guanyltransferase): involved in, IC; IEA
- mpi1 (mannose-6-phosphate isomerase): involved in, IEA; IBA
- pmm1 (phosphomannomutase Pmm1): involved in, IC; IEA
